Organism: Schizosaccharomyces pombe
Source: Gene Ontology annotations
Aspect: molecular function
Evidence codes: IEA electronic annotation; ISO sequence orthology

Genes annotated directly (1):
- rit1: enables, IEA; ISO

GO term: tRNA adenosine(64)-2'-O-ribosylphosphate transferase activity
Catalysis of the transfer of a phosphoribosyl group from 5'-phosphoribosyl-1'-pyrophosphate to position 64 of initiator tRNA.
Identifier: GO:0043399
Synonyms: initiator tRNA phosphoribosyl-transferase activity; tRNA A64-2'-O-ribosylphosphate transferase activity
Parent terms: is a pentosyltransferase activity; is a catalytic activity, acting on a tRNA
